Phenotype: Anti-GAD65 antibody
Species: Homo sapiens
Database: Human Phenotype Ontology gene annotations
Description: The presence of autoantibodies (immunoglobulins) in the blood circulation that react against glutamic acid decarboxylase 65 (GAD65).
Identifier: HP:5000011
Synonyms: Anti-glutamic acid decarboxylase 65 antibody
Parent terms: is a Autoimmune antibody positivity

Genes with this phenotype in their diseases (2):
- AIRE (autoimmune regulator): autoimmune polyendocrine syndrome type 1 (OMIM:240300, 3/21)
- WAS (WASP actin nucleation promoting factor): Wiskott-Aldrich syndrome (OMIM:301000, 1/1)

Genes in whose patients this phenotype was looked for and not seen (1):
- TRMT10A (tRNA methyltransferase 10A): microcephaly, short stature, and impaired glucose metabolism 1 (OMIM:616033, 0/3)
